TSPAN14
Homo sapiens, miEAA, NPInter mature

microRNAs (30):
hsa-miR-1271-3p, hsa-miR-29c-3p, hsa-miR-4644, hsa-miR-34a-3p, hsa-miR-34c-5p, hsa-miR-214-5p, hsa-miR-874-3p, hsa-miR-148a-3p, hsa-miR-449a, hsa-miR-96-5p, hsa-miR-4770, hsa-miR-182-3p, hsa-miR-339-5p, hsa-miR-3129-5p, hsa-miR-185-3p, hsa-miR-769-3p, hsa-miR-199a-3p, hsa-miR-155-3p, hsa-miR-29b-2-5p, hsa-miR-340-5p, hsa-miR-449b-3p, hsa-miR-143-3p, hsa-miR-4306, hsa-miR-205-3p, hsa-miR-190a-5p,
hsa-miR-6088, hsa-miR-190b-5p, hsa-miR-148b-3p, hsa-miR-199b-3p, hsa-miR-29a-3p
